PPY (Homo sapiens): relations recorded in curated interaction databases

PPY interacts with ATP6V0A2 (BioGRID) [PMID 33961781]; CYSRT1 (IntAct/BioGRID) [PMID 32296183]; DPY19L3 (BioGRID) [PMID 33961781]; GNG10 (BioGRID) [PMID 33961781]; GPIHBP1 (BioGRID) [PMID 33961781]; MSLN (BioGRID) [PMID 33961781]; NPY4R (HPRD) [PMID 7493937]; PRKCA (BioGRID) [PMID 33961781]; RHOA (BioGRID) [PMID 33961781]; TYMSOS (BioGRID) [PMID 33961781].